Cancer cell, Colon, Colon Cancer
Homo sapiens, CellMarker 2.0

Cell Ontology: CL:0001064
Papers: Colon cancer cell acquire immune regulatory molecules from tumor-infiltrating lymphocytes by trogocytosis. Proceedings of the National Academy of Sciences of the United States of America 2021 (PMID 34819374)
Tissue: Colon
Condition: Colon Cancer

Marker genes (2):
- ATP1B3 (ATPase Na+/K+ transporting subunit beta 3): reported as CD298; experiment (PMID 34819374)
- Tomato: experiment (PMID 34819374)
